# voltage-gated calcium channel activity involved in bundle of His cell action potential (GO:0086057)

Organism: Homo sapiens
Source: miEAA, GO Annotations indirect mature

microRNAs (10):
- hsa-miR-5588-5p
- hsa-miR-16-5p
- hsa-miR-4446-5p
- hsa-miR-4731-3p
- hsa-miR-4642
- hsa-miR-6814-5p
- hsa-miR-4720-5p
- hsa-miR-1-3p
- hsa-miR-4799-3p
- hsa-miR-4801
